CoA-ligase activity
Danio rerio, Gene Ontology annotations

Catalysis of the reaction: substrate + ATP + CoASH = AMP + diphosphate + substrate-CoA.

Identifier: GO:0016405
Parent terms: is a acid-thiol ligase activity
Child terms with annotated genes: acetyl-CoA synthetase activity (4); succinate-CoA ligase activity (1); acetoacetate-CoA ligase activity (1); fatty acid-CoA ligase activity (15)
Aspect: molecular function
Evidence codes: IBA biological aspect of ancestor; IEA electronic annotation

Genes annotated directly (2):
- acsf3 (acyl-CoA synthetase family member 3): enables, IBA
- acss1 (acyl-CoA synthetase short chain family member 1): enables, IEA

Further genes annotated to more specific terms (16):
acss3, acsl2, acss2l, suclg2, aacs, acsl5, acsl6, acsbg2, slc27a6, acsl3a, acsl3b, acsf2, acsbg1, acss2, zgc:158482, acsl4b
